# HS604T HAEMATOPOIETIC AND LYMPHOID TISSUE

Organism: Homo sapiens
Source: Enrichr library Cancer Cell Line Encyclopedia
Set type: genes highly expressed in a cancer cell line relative to other lines
Resource: https://portals.broadinstitute.org/ccle/home

Genes (176):
ADGRD1, TTTY14, NAALADL1, NOTCH3, COX7A1, CTIF, C2, A2M, CSNK1G2-AS1, C1QTNF7, ITGA8, THBS2, IRAG1, EGFLAM, OLFML2B, MYOZ1, TSSK1B, ARHGAP1, GRIA1, NDST4, CTSK, C16orf78, IL18BP, ADAM3A, PTGIR,
NIPAL4, ADH1B, DCAF12L1, PRKG1, TBC1D29P, COL14A1, CD226, EMILIN1, DEFB125, LOC100628307, CNN1, FMOD, MBNL1-AS1, CORIN, ACTG2, IGFBP5, FBXO32, CLIP3, CHRM2, ECRG4, MMP19, IQUB, LYVE1, OXTR, NRXN3,
SEMA5A, ADGRA2, FAM43A, ARID5B, CALHM5, HSPB3, TNFSF4, WFDC1, SUCNR1, DCLK2, POSTN, SLC38A11, LOC284801, TNFSF12, PDLIM3, PDGFRB, CD4, GREM1, LMOD1, SGCG, RXFP1, MYOCD, RCAN2, LOC285456, FOXF1,
CPZ, FILIP1L, ISM1, KRT82, HSPB7, PRRT1, LOC100505870, CFAP157, GGN, SCN9A, TMEM212, SPATA31F1, SULF1, TLX1, AEBP1, ITIH3, ACVRL1, MYH11, ARMC9, DEPP1, TMTC1, C1orf198, PLAC9, KCNA6, ADRA1B,
ZNF479, DAAM2, MRGPRF, CARMN, MDGA2, CCDC81, LIMS2, XIRP1, DMPK, ANP32D, ARHGEF17, EHD3, PDE8B, ITGA11, HTR2B, KCNE4, DCN, SYNPO2, CALCR, SNPH, BGN, FAM171A2, LINC00309, PODN, FGL2,
COL15A1, ANGPTL2, PTH1R, MAP1LC3A, NTRK2, OPCML, LOC100506725, NKX2-3, ACAN, LOC100506462, EFHD1, FAM167B, CFAP46, TMEM204, TNS1, HOXB1, CALCOCO1, CEACAM19, FLJ32154, CCDC102B, GJD3, FBLN5, SEPTIN4, MXRA8, SSC5D,
LINC02716, TMEM35A, OLFML1, HBD, PTGDS, TP53INP2, C1orf54, MAN1C1, VCAM1, MYH3, LOC643733, ADAMTS2, NKX2-5, FZD4, PPP1R14A, LOC255130, CNNM2, SPATA32, NRAP, SOD3, CXCL12, PRELP, RGS9, SLC24A3, CLCA3P,
PBOV1
